Organism: Caenorhabditis elegans
Source: WormEnrichr library Coexpression Predicted GO Biological Process 2018
Set type: genes predicted for the term from their co-expression with genes already linked to it

Genes (174):
T19H12.2, npp-8, mog-1, gcn-2, soap-1, smc-4, bub-3, smk-1, zen-4, ctf-4, ccar-1, teg-4, rnr-1, taf-6.2, arid-1, xpo-1, cul-2, swsn-2.2, mtr-4, cdt-1, jmjd-2, dcap-2, ergo-1, hcp-4, ani-1,
hcp-1, lin-65, spt-16, isw-1, kle-2, scc-2, nrde-3, aspm-1, tba-2, apr-1, ssl-1, prp-8, panl-3, npp-11, pola-1, lin-13, sdc-1, mes-4, zyg-12, hcp-2, pri-1, let-711, snrp-200, mel-28, ints-1,
hel-1, sftb-1, hcf-1, lem-2, coh-1, wnk-1, dcr-1, let-765, hsr-9, eel-1, cdc-25.2, npp-5, scc-1, sam-10, pig-1, npp-7, rga-4, nasp-2, lin-38, lin-36, pole-1, evl-14, lem-4, mep-1, tam-1,
mtm-3, pfs-2, sax-2, rict-1, knl-1, nmy-2, zyg-9, apc-17, imb-3, cyk-4, ama-1, npp-3, chd-3, sin-3, unc-71, set-16, syf-3, spat-3, mcd-1, cmtr-1, emb-5, div-1, apc-1, fcd-2, npp-10,
uba-2, taf-1, mcm-4, trr-1, atm-1, ddx-17, rgr-1, mcm-7, alg-2, pold-1, dpy-26, unc-40, spr-5, dpy-28, lex-1, npp-21, mat-3, npp-14, eor-1, gip-1, hcp-6, cbp-1, let-363, top-2, efl-1,
ubr-5, math-33, ulp-2, pbrm-1, bmk-1, athp-2, taf-2, icp-1, cpsf-1, cht-1, rha-1, pqe-1, npp-1, ddx-15, tlk-1, sur-2, him-1, rsa-2, fzy-1, tim-1, scc-3, srrt-1, smgl-2, set-2, cdh-4,
let-418, swsn-1, prp-19, phf-10, ced-9, capg-1, tba-1, cacn-1, spt-5, rod-1, wapl-1, mcm-10, imb-2, npp-6, ccr-4, ctr-9, dsh-2, lin-35, plk-1, src-1, gon-4, skp-1, lin-53, spdl-1

Set: mitotic chromosome condensation (GO:0007076)
